Gene list: abnormal ige level
Species: Mus musculus (genes given as human orthologs)
Database: Harmonizome dataset MPO Gene-Phenotype Associations
Description: deviation from the normal levels of immunoglobulin class E level (Mammalian Phenotype Ontology, MP_0020173)
Link: http://www.informatics.jax.org/searches/Phat.cgi?id=MP:0020173
Set type: phenotype
Association: gene-phenotype associations from phenotyping studies of knockout mice
Measurement: association by various assays depending on phenotype

Genes (107):
- BATF (basic leucine zipper ATF-like transcription factor)
- BHLHE40 (basic helix-loop-helix family member e40)
- BTK (Bruton tyrosine kinase)
- C3AR1 (complement C3a receptor 1)
- CABIN1 (calcineurin binding protein 1)
- CARD11 (caspase recruitment domain family member 11)
- CCR4 (C-C motif chemokine receptor 4)
- CCR6 (C-C motif chemokine receptor 6)
- CCR7 (C-C motif chemokine receptor 7)
- CD19 (CD19 molecule)
- CD40 (CD40 molecule)
- CD40LG (CD40 ligand)
- CHI3L1 (chitinase 3 like 1)
- CTSE (cathepsin E)
- CXCR2 (C-X-C motif chemokine receptor 2)
- DSG3 (desmoglein 3)
- DSG4 (desmoglein 4)
- ECM1 (extracellular matrix protein 1)
- F2RL1 (F2R like trypsin receptor 1)
- FASLG (Fas ligand)
- FCER1G (Fc epsilon receptor Ig)
- FCER2 (Fc epsilon receptor II)
- FLG (filaggrin)
- FNIP1 (folliculin interacting protein 1)
- FOXP3 (forkhead box P3)
- FPR2 (formyl peptide receptor 2)
- FYN (FYN proto-oncogene, Src family tyrosine kinase)
- HMGN5 (high mobility group nucleosome binding domain 5)
- HOXC4 (homeobox C4)
- HRH4 (histamine receptor H4)
- ICOS (inducible T cell costimulator)
- ICOSLG (inducible T cell costimulator ligand)
- IFITM1 (interferon induced transmembrane protein 1)
- IFNG (interferon gamma)
- IGHD (immunoglobulin heavy constant delta)
- IGHG1 (immunoglobulin heavy constant gamma 1 (G1m marker))
- IGHM (immunoglobulin heavy constant mu)
- IKZF3 (IKAROS family zinc finger 3)
- IL10 (interleukin 10)
- IL13 (interleukin 13)
- IL13RA1 (interleukin 13 receptor subunit alpha 1)
- IL13RA2 (interleukin 13 receptor subunit alpha 2)
- IL17A (interleukin 17A)
- IL17RB (interleukin 17 receptor B)
- IL2 (interleukin 2)
- IL21 (interleukin 21)
- IL21R (interleukin 21 receptor)
- IL25 (interleukin 25)
- IL2RB (interleukin 2 receptor subunit beta)
- IL2RG (interleukin 2 receptor subunit gamma)
- IL31RA (interleukin 31 receptor A)
- IL33 (interleukin 33)
- IL33R (interleukin 33 receptor)
- IL4 (interleukin 4)
- IL4R (interleukin 4 receptor)
- IL5 (interleukin 5)
- IL6 (interleukin 6)
- IL6ST (interleukin 6 cytokine family signal transducer)
- ITFG2 (integrin alpha FG-GAP repeat containing 2)
- ITK (IL2 inducible T cell kinase)
- LAT (linker for activation of T cells)
- LAX1 (lymphocyte transmembrane adaptor 1)
- LCP2 (lymphocyte cytosolic protein 2)
- LILRB4 (leukocyte immunoglobulin like receptor B4)
- LPAR2 (lysophosphatidic acid receptor 2)
- LTB4R (leukotriene B4 receptor)
- LTBR (lymphotoxin beta receptor)
- LYN (LYN proto-oncogene, Src family tyrosine kinase)
- MAP3K14 (mitogen-activated protein kinase kinase kinase 14)
- MAP3K8 (mitogen-activated protein kinase kinase kinase 8)
- MMP9 (matrix metallopeptidase 9)
- MYD88 (MYD88 innate immune signal transduction adaptor)
- NFATC1 (nuclear factor of activated T cells 1)
- NFATC2 (nuclear factor of activated T cells 2)
- NFIL3 (nuclear factor, interleukin 3 regulated)
- NFKB1 (nuclear factor kappa B subunit 1)
- NFKBIA (NFKB inhibitor alpha)
- NFKBIZ (NFKB inhibitor zeta)
- NIPAL3 (NIPA like domain containing 3)
- PIGR (polymeric immunoglobulin receptor)
- PLA2G10 (phospholipase A2 group X)
- POU2AF1 (POU class 2 homeobox associating factor 1)
- PPIA (peptidylprolyl isomerase A)
- PSTPIP2 (proline-serine-threonine phosphatase interacting protein 2)
- PTGDR2 (prostaglandin D2 receptor 2)
- PTPN22 (protein tyrosine phosphatase non-receptor type 22)
- RABGEF1 (RAB guanine nucleotide exchange factor 1)
- REL (REL proto-oncogene, NF-kB subunit)
- RELB (RELB proto-oncogene, NF-kB subunit)
- RORA (RAR related orphan receptor A)
- RUNX3 (RUNX family transcription factor 3)
- SEMA4B (semaphorin 4B)
- SH2D1A (SH2 domain containing 1A)
- SHARPIN (SHANK associated RH domain interactor)
- SIAE (sialic acid acetylesterase)
- STAT6 (signal transducer and activator of transcription 6)
- SWAP70 (switching B cell complex subunit SWAP70)
- TMEM79 (transmembrane protein 79)
- TNFRSF13B (TNF receptor superfamily member 13B)
- TNFRSF21 (TNF receptor superfamily member 21)
- TNIP1 (TNFAIP3 interacting protein 1)
- TRAF3IP2 (TRAF3 interacting protein 2)
- TRIP10 (thyroid hormone receptor interactor 10)
- VIPR2 (vasoactive intestinal peptide receptor 2)
- WAS (WASP actin nucleation promoting factor)
- WIPF1 (WAS/WASL interacting protein family member 1)
- ZAP70 (zeta chain of T cell receptor associated protein kinase 70)
